microRNA set: Thrombin signalling through proteinase activated receptors (PARs)
Species: Homo sapiens
Database: miEAA, miRPathDB Reactome mature

microRNAs (10):
- hsa-miR-1287-5p
- hsa-miR-371b-3p
- hsa-miR-515-3p
- hsa-miR-519e-3p
- hsa-miR-550a-3p
- hsa-miR-584-5p
- hsa-miR-6816-3p
- hsa-miR-6859-3p
- hsa-miR-8080
- hsa-miR-9-3p
